Gene list: emotional lability
Species: Homo sapiens
Database: Harmonizome dataset HPO Gene-Disease Associations
Link: http://compbio.charite.de/hpoweb/showterm?id=HP:0000712
Set type: phenotype
Association: gene-phenotype associations by mapping disease genes to disease phenotypes
Measurement: association by data aggregation

Genes (43):
NDUFS8, EIF2B5, B4GALNT1, COX15, PRNP, TARDBP, NDUFS7, SLC39A4, SPART, MED12, SCN8A, SDHA, ELP1, EIF2B2, PGK1, NDUFA10, COX10, MTPAP, NDUFAF6, ATP1A3, DDC, CTSF, BCS1L, FTL, SLC6A19,
FOXRED1, EIF2B3, ARSA, NDUFA12, SURF1, EIF2B1, HDAC8, PLA2G6, EIF2B4, NDUFAF2, NDUFS4, NDUFS3, PRKACA, NDUFA2, NDUFA9, NTRK1, C19orf12, POLG
